Salvianolic acid B
Homo sapiens, Probes & Drugs

Targets (7):
- IGFBP3 (insulin like growth factor binding protein 3): inhibitor
- TRPC5 (transient receptor potential cation channel subfamily C member 5): cellular pActivity 5.86
- CD226 (CD226 molecule): inhibitor
- PIEZO1 (piezo type mechanosensitive ion channel component 1 (Er blood group)): inhibitor; biochemical pActivity 5.9
- KDM1A (lysine demethylase 1A): inhibitor; biochemical pActivity 6.96
- P2RY12 (purinergic receptor P2Y12): biochemical pActivity 4.44
- PDGFRB (platelet derived growth factor receptor beta): binding agent; biochemical pActivity 5.21
